Organism: Homo sapiens
Source: Harmonizome dataset TargetScan Predicted Conserved microRNA Targets
Set type: microRNA
Association: target gene-microRNA associations predicted using conserved miRNA seed sequences
Measurement: association by computational motif search

Genes (399):
RNGTT, SLC24A2, CAPRIN1, G3BP2, BCAR3, PON2, ESRP1, LRP2, NLK, PAWR, CD2AP, SCD, CELSR2, COL12A1, ANKRD44, FGF7, LPAR4, RNF14, KTN1, ITPK1, SEC16B, TUBGCP3, UQCRB, AK4, CDK7,
GRK3, CBLB, CXCL11, DEPDC1B, FUBP1, SLC49A4, SERPINE2, MAP3K5, ACOX1, GNA12, RAP2A, DPF3, RALGPS2, CXADR, RBM47, ADAMTS3, CEP85L, ALX4, C9orf40, MMAB, TFAM, HHIPL1, RAPH1, MYSM1, HACE1,
NECTIN2, PAK4, ACVR2B, ADAMTSL3, MTOR, CBLL1, STX11, IFFO2, DIO2, WDR47, KATNBL1, NAA25, MED12L, TAB2, TGIF2, ETNK1, KLHL3, SUMO3, PSD2, TMSB4XP8, TMSB4X, SBNO1, NID2, MDGA2, KDM6A,
RABGAP1, EMC1, ARL15, CNIH2, SLC33A1, CHKA, COL4A5, NEDD4, ITGB8, EPB41L5, LLGL2, MECP2, PTPRU, MARS2, SSX3, PNRC1, IKZF4, CD151, PLAG1, DPY19L3, ARMC8, SOWAHC, RB1, ST6GAL2, SSX1,
PDE4B, SLC39A10, ABCA13, CLCC1, TMEM62, NET1, SSX4B, DCBLD2, CITED2, ARHGEF3, MEIS2, ZNF217, DDHD1, SSX4, TANC1, SEMA3A, ATAD1, CSRP2, ITGA3, PPP2R2A, PPP2R5E, GNPTAB, CMIP, MAPRE1, HNMT,
PPP1R9A, YAP1, SYNJ1, PLCB1, CHAD, FXR1, APLP2, CFL2, SCAI, EBF1, RNF216, ACVR2A, KIAA0319L, ADRB1, IREB2, YWHAE, EML4, COPS2, SH3GLB1, CDK17, SLC20A2, HNF1B, EHD3, CC2D1B, COL19A1,
CXCL12, FAM199X, NOVA1, CNOT7, ZHX1, FAM76B, RORB, CREBRF, FOXP1, CABLES1, DNMT3A, ERBB4, ZEB1, SIK2, KCTD16, NACC1, C6orf62, C1orf21, VAMP3, DDIT4, DNAAF9, EDEM3, TACC2, ZBTB18, PTPRF,
ENOX2, TPPP, PDE8A, CPEB4, PLEKHH1, SYPL1, PDGFRA, LRRC1, SINHCAF, UCK2, MAP3K4, TULP4, BEND7, SDC2, TXLNG, EFCAB14, FAM180A, FN1, RPAP3, ATP6V1A, SNN, CISD2, SAMD12, MBNL1, AEBP2,
TSPAN3, ADD3, CELF1, FOS, SCUBE3, QKI, SGK3, C8orf44-SGK3, PALD1, CHMP5, UXS1, SMARCC2, CDC42, ABHD4, UNC45A, WAPL, IPPK, DLX2, RCOR1, MVB12B, CCDC85C, KCMF1, TIA1, DUSP5, FBXW11,
CD44, FBXO28, LCORL, RUNX1, ABCA1, FOXQ1, EPAS1, SCAF11, GPBP1L1, ZHX2, ARID4B, CHP1, PCMTD1, PAQR3, GALNT7, NDST3, STIM2, MAGT1, ATP1B4, MPP7, CCDC88A, LCOR, ADCY1, PTPRE, DTNA,
TMEM178A, GOLIM4, MKRN1, GAN, WNK1, ANKRD17, NACC2, DCLK1, IQGAP2, PTPRG, UBE2W, CRIM1, LIN28B, SP1, PTPRJ, TAB3, SLC38A1, FGF2, ACVR1C, LMO3, PDS5A, CALD1, TACC1, EGR1, SLC7A11,
CALU, TRA2B, THRB, TNFRSF11B, FLRT3, KCNH8, PATZ1, MCFD2, GGNBP2, ST8SIA4, CELF2, PRKCE, SLC7A1, C6orf120, KDM5A, PCGF5, KCNJ10, LEPROTL1, PDE7A, SMOC1, PEX13, NUFIP2, LRRC8D, PTPN3, ZNF710,
FAM133A, MMP24, ADARB1, NDRG1, MLLT6, TBC1D4, CNR1, AREL1, PGRMC2, ARHGAP20, SPTLC2, DSTYK, ITGA6, ZBTB43, FAM53B, UBE2H, RABEP1, FKBP6, KLF12, BRWD3, NAP1L1, CPD, HIC2, HAPLN1, ZNF740,
OXSR1, GFPT2, CBFA2T3, MYO10, STRIP2, ANKRD52, MON2, ARHGEF12, KDM4B, USP9X, TMEM33, LZTS3, ARHGEF2, UNKL, PHF6, FAT3, NRF1, RHOG, PIK3R1, RREB1, PXN, STK11, ZBTB4, PDE7B, TMED5,
VGLL4, STC2, WSB2, LOX, TEAD1, SUZ12, SETD6, FGL2, DDX39B, KPNA6, TAOK1, TMEM200B, KLF13, CDK5R1, SP6, GPR85, RPS6KA6, TSPAN14, PTAR1, BAZ2A, MAP3K2, NR3C1, VANGL1, SECISBP2L, USP37,
DCP2, IGF1, CAV2, CREBZF, INO80D, FUT9, POU2F1, TMEM170B, PRDM16, CA5B, ATXN7L1, NFIA, SOCS7, REPS2, ANKRD13C, SLC23A2, RORA, RFX7, GREM1, SLC4A7, ATAD2B, ABL2, CUX1, SH3PXD2A

Gene set: hsa-miR-199a-3p
Link: http://www.targetscan.org/cgi-bin/targetscan/vert_70/targetscan.cgi?mirg=hsa-miR-199a-3p
